GO term: dendritic cell migration
Species: Bos taurus
Database: Gene Ontology annotations
Description: The movement of a dendritic cell within or between different tissues and organs of the body.
Identifier: GO:0036336
Parent terms: is a mononuclear cell migration
Child terms with annotated genes: dendritic cell chemotaxis (4)
Aspect: biological process
Evidence codes: IEA electronic annotation

Genes annotated directly (2):
- ALOX5 (arachidonate 5-lipoxygenase): involved in, IEA
- EPS8 (EGFR pathway substrate 8, signaling adaptor): involved in, IEA

Further genes annotated to more specific terms (4):
TRPM4 TRPM2 HMGB1 GPR183
